Organism: Arabidopsis thaliana
Source: Gene Ontology annotations
Aspect: biological process
Evidence codes: IBA biological aspect of ancestor; IEA electronic annotation

Genes annotated directly (3):
- AT1G27160: involved in, IEA
- EMB2247 (protein EMBRYO DEFECTIVE 2247): involved in, IEA; IBA
- TWN2: involved in, IEA; IBA

GO term: valyl-tRNA aminoacylation
The process of coupling valine to valyl-tRNA, catalyzed by valyl-tRNA synthetase. The valyl-tRNA synthetase is a class-I synthetase. The activated amino acid is transferred to the 2'-OH group of a valine-accetping tRNA. The 2'-O-aminoacyl-tRNA will ultimately migrate to the 3' position via transesterification.
Identifier: GO:0006438
Parent terms: is a tRNA aminoacylation for protein translation
